microRNA set: DACT3
Species: Homo sapiens
Database: miEAA, miRTarBase mature

microRNAs (2):
- hsa-miR-31-5p
- hsa-miR-638
